# Smarce1 (SWI/SNF related BAF chromatin remodeling complex subunit E1)

Organism: Mus musculus
Source: TFLink, small- and large-scale evidence

Targets (1):
- Nanog (Nanog homeobox)
